# ATP11B

Organism: Homo sapiens
Source: miEAA, miRTarBase mature

microRNAs (3):
- hsa-miR-21-5p
- hsa-miR-222-3p
- hsa-miR-652-3p
